Disease: dental pulp disease
Species: Drosophila melanogaster
Database: Alliance of Genome Resources disease annotations
Description: A tooth disease located in dental pulp.
Identifier: DOID:5330
Synonyms: dental pulp diseases; dental pulp disorder; disorder of pulp of tooth; pulp disorder
Parent terms: is a tooth disease; is a connective tissue disease
Child terms with annotated genes: pulpitis (3)
Evidence codes: IEA electronic annotation

Associated genes (2):
- Ih (I[[h]] channel): marker via orthology, IEA based on Hcn1 (Rno), Hcn2 (Rno), Hcn3 (Rno)
- key (kenny): marker via orthology, IEA based on Optn (Rno)

Further genes annotated to more specific terms (3):
- Tehao (tehao)
- Tl (Toll)
- Tollo (tollo)
